Disease: Congenital hypoplasia of breast
Species: Homo sapiens
Database: DisGeNET, all sources
UMLS: C0266013
Class: Congenital Abnormality

Score 0.1 to 0.3 (37):
- TBX3 (T-box transcription factor 3)
- DCC (DCC netrin 1 receptor)
- DUSP6 (dual specificity phosphatase 6)
- EFNB1 (ephrin B1)
- ESR1 (estrogen receptor 1)
- FGF8 (fibroblast growth factor 8)
- FGFR1 (fibroblast growth factor receptor 1)
- GNRH1 (gonadotropin releasing hormone 1)
- GNRHR (gonadotropin releasing hormone receptor)
- ANOS1 (anosmin 1)
- KISS1 (KiSS-1 metastasis suppressor)
- ORC1 (origin recognition complex subunit 1)
- ORC4 (origin recognition complex subunit 4)
- SOX10 (SRY-box transcription factor 10)
- TAC3 (tachykinin precursor 3)
- TACR3 (tachykinin receptor 3)
- IKBKG (inhibitor of nuclear factor kappa B kinase regulatory subunit gamma)
- TP63 (tumor protein p63)
- HESX1 (HESX homeobox 1)
- FGF17 (fibroblast growth factor 17)
- HS6ST1 (heparan sulfate 6-O-sulfotransferase 1)
- SEMA3A (semaphorin 3A)
- ORC6 (origin recognition complex subunit 6)
- FLRT3 (fibronectin leucine rich transmembrane protein 3)
- NSMF (NMDA receptor synaptonuclear signaling and neuronal migration factor)
- IL17RD (interleukin 17 receptor D)
- CHD7 (chromodomain helicase DNA binding protein 7)
- WDR11 (WD repeat domain 11)
- PROK2 (prokineticin 2)
- CDT1 (chromatin licensing and DNA replication factor 1)
- SPRY4 (sprouty RTK signaling antagonist 4)
- ANTXR1 (ANTXR cell adhesion molecule 1)
- KISS1R (KISS1 receptor)
- TWIST2 (twist family bHLH transcription factor 2)
- PROKR2 (prokineticin receptor 2)
- CCDC141 (coiled-coil domain containing 141)
- FEZF1 (FEZ family zinc finger 1)

Score below 0.1, mostly text-mined (1):
GH1
